Organism: Homo sapiens
Source: Harmonizome dataset GO Molecular Function Annotations 2015
Set type: molecular function

Genes (18):
P2RX7, PTAFR, DEFB114, RNASE7, BPIFC, TREM2, SPON2, TRIL, HSPD1, PSMB4, BPI, BPIFA2, DROSHA, SCARB1, LBP, SELP, TLR4, CD14

Gene list: lipopolysaccharide binding
Interacting selectively and non-covalently with lipopolysaccharide. (Gene Ontology, GO_0001530)
Link: http://amigo.geneontology.org/amigo/term/GO:0001530
